Fetal Development-L2-Cerebellum-Inhibitory Interneurons
Homo sapiens, Enrichr library Azimuth 2023

Set type: marker genes of a cell type
Resource: https://azimuth.hubmapconsortium.org/

Genes (9):
- ANKS1B (ankyrin repeat and sterile alpha motif domain containing 1B)
- ADARB2 (adenosine deaminase RNA specific B2 (inactive))
- XKR4 (XK related 4)
- NRXN1 (neurexin 1)
- CSMD1 (CUB and Sushi multiple domains 1)
- NKAIN2 (sodium/potassium transporting ATPase interacting 2)
- UNC5C (unc-5 netrin receptor C)
- GRID2 (glutamate ionotropic receptor delta type subunit 2)
- MSRA (methionine sulfoxide reductase A)
